PONATINIB
Homo sapiens, DSigDB

Evidence: PubChem bioassay activity

Targets (1):
- YES1 (YES proto-oncogene 1, Src family tyrosine kinase): Potency 0.0002 uM; Potency 0.0022 uM
